Organism: Caenorhabditis elegans
Source: WormEnrichr library Coexpression Predicted GO Biological Process 2018
Set type: genes predicted for the term from their co-expression with genes already linked to it

Genes (177):
rml-1, ced-2, pbs-4, eri-1, hop-1, wago-4, nse-1, ima-2, tdpt-1, vps-26, ptr-2, acl-3, T12C9.7, meg-3, drp-1, htp-1, asb-1, pbs-6, cpna-3, F52B5.2, gpd-4, cdc-25.1, bath-41, oma-2, glp-1,
inx-14, czw-1, ufd-3, zipt-7.1, hrpk-1, bath-42, rars-2, rpn-2, chin-1, rcor-1, dhhc-6, rpn-3, rpn-8, cdc-48.1, hpr-17, mre-11, usp-46, C17G10.1, gld-3, cec-10, F26F2.7, tbg-1, tsen-54, pfn-1, meg-4,
rpn-7, cyb-2.2, zyg-11, elli-1, pas-1, spn-4, F44E7.4, pos-1, daf-18, cyp-31A3, ifet-1, edc-3, app-1, par-5, atx-3, marc-3, puf-5, mes-1, dscc-1, pbs-2, sucl-2, act-2, asfl-1, srdf-3, msh-6,
swah-1, mut-7, npp-22, npp-19, npp-9, ooc-3, mut-14, rad-51, zipt-11, erl-1, his-74, cgh-1, pbs-3, metl-1, air-1, cas-2, pbs-7, usip-1, mans-4, sqv-7, gna-2, ari-1.4, rpn-13, nse-4, rpn-5,
pold-1, dvc-1, rpt-1, T09F3.2, rpt-4, ima-1, fem-2, nos-1, sip-1, nish-1, inx-22, crml-1, K12D12.5, orc-1, vps-39, cyb-2.1, rpt-2, fsn-1, cdc-7, pbs-5, sun-1, gtf-2H3, rnp-8, spr-2, gon-14,
pzf-1, eif-2A, chl-1, snpc-1.2, puf-3, fem-3, C04B4.2, szy-4, nasp-2, cpg-1, gpd-1, gtf-2H2C, gla-3, samp-1, pas-2, rpn-9, puf-6, wee-1.3, ntl-2.2, him-3, pgm-3, cutc-1, mex-1, rpt-5, algn-8,
pgs-1, rpn-1, mex-6, rpn-10, rpt-3, hxk-1, plk-1, ran-3, plk-2, tbc-2, sep-1, pgap-1, pas-4, rga-3, exo-3, meg-1, tbp-1, meg-2, uba-1, mex-5, zif-1, cpb-3, abi-1, pie-1, aos-1,
zwl-1, rpn-11

Gene set: proteasome-mediated ubiquitin-dependent protein catabolic process (GO:0043161)
